Norovirus Hu/GII.4/NIHIC17.9/2013/USA capsid protein VP1 (gene: VP1)
Homo sapiens, Enrichr library Virus-Host PPI P-HIPSTer 2020

Set type: human proteins that interact, or are predicted to interact, with a virus or viral protein
Resource: http://phipster.org/

Genes (57):
NPM1 MSN SRC NFKB1 KIR3DS1 CTNNB1 ATM GRK2 YWHAH SUMO2 IGSF8 BRCA1 RELA TARS1 TRIM21 VCAM1 YWHAB FLNA UBD LGALS1 HLA-A ERBB3 EZR ENO1 ARHGEF4
STAT3 ERBB2 STAT1 UBC EP300 YWHAQ FN1 BAG3 EGFR THBS1 HSPA5 YWHAZ YWHAG SQSTM1 GRB2 LILRB1 PSMB6 CDK2 APP PIK3R1 CSNK2A1 SFN AP2A1 TERF1 TERF2
LILRB2 B2M ITGA4 SUMO1 PFAS YWHAE CD8A
